Organism: Mus musculus
Source: Mouse Genome Informatics, Mammalian Phenotype annotations of single-gene genotypes

Genes whose perturbation gives this phenotype (1):
- Hck (Hck proto-oncogene, Src family tyrosine kinase): Hck<tm1Ern>/Hck<tm1Ern> PMID:12208875

Phenotype: respiratory epithelium hypertrophy
increase in the bulk size of the pseudostratified ciliated epithelium that lines much of the conducting portion of the airway, including part of the nasal cavity and larynx, the trachea, and bronchi; may be due to cell enlargement or excessive production/accumulation of mucus material
Identifier: MP:0010944
Synonyms: hypertrophic airway epithelium
Parent terms: is a abnormal respiratory epithelium morphology
